Organism: Schizosaccharomyces pombe
Source: Gene Ontology annotations
Aspect: biological process
Evidence codes: IBA biological aspect of ancestor; IEA electronic annotation

Genes annotated directly (5):
- did4 (ESCRT-III subunit protein DID4): involved in, IBA
- did2 (ESCRT III complex subunit Did2): involved in, IBA
- vps36 (ESCRT-II subunit protein VPS36): involved in, IEA
- vps24 (ESCRT-III subunit protein VPS24): involved in, IBA
- vps28 (ESCRT-I subunit protein VPS28): involved in, IEA

Further genes annotated to more specific terms (16):
vps55 sst2 hse1 dot2 bro1 vps25 sst6 vps20 tre1 ear1 ist1 vta1 vps32 vps4 sst4 vps60

GO term: endosome transport via multivesicular body sorting pathway
The directed movement of substances from endosomes to lysosomes or vacuoles by a pathway in which molecules are sorted into multivesicular bodies, which then fuse with the target compartment.
Identifier: GO:0032509
Synonyms: endosome transport via MVB sorting pathway
Parent terms: is a endosomal transport; is a multivesicular body sorting pathway
Child terms with annotated genes: late endosome to vacuole transport via multivesicular body sorting pathway (21)
